Gene set: Port-Wine Stain
Species: Homo sapiens
Database: Enrichr library DisGeNET
Set type: genes associated with a disease
Resource: https://www.disgenet.org

Genes (24):
ASXL1, CDKN1C, CYP1B1, DVL1, FGFR1, GNAQ, H19, H19-ICR, IGF2, KCNQ1, KCNQ1OT1, KDR, KRAS, LTBP2, MYOC, NSD1, PIK3CA, RASA1, ROR2, TEK, TSC1, TSC2, VEGFA, WNT5A
